# proximal portion of axoneme

Organism: Mus musculus
Source: Gene Ontology annotations
Aspect: cellular component
Evidence codes: IDA direct assay; IEA electronic annotation

The portion of the axoneme that is close to the base of the cilium.

Genes annotated directly (1):
- Dnah11 (dynein, axonemal, heavy chain 11): located in, IDA (part of node; part of 9+0 motile cilium) PMID:26909801; IDA (part of multiciliated epithelial cell; part of trachea epithelium; part of 9+2 motile cilium) PMID:33347437; IEA

Identifier: GO:0120134
Synonyms: proximal part of axoneme
Parent terms: is a cellular anatomical structure; part of axoneme
